# negative regulation of hepatocyte apoptotic process

Organism: Mus musculus
Source: Gene Ontology annotations
Aspect: biological process
Evidence codes: IDA direct assay; IEA electronic annotation; ISO sequence orthology; ISS sequence or structural similarity

Any process that stops, prevents or reduces the frequency, rate or extent of hepatocyte apoptotic process.

Genes annotated directly (7):
- Cflar (CASP8 and FADD-like apoptosis regulator): involved in, ISO; IEA
- Igf1r (insulin-like growth factor I receptor): involved in, ISO
- Krt8 (keratin 8): involved in, IDA PMID:11514590
- Ppara (peroxisome proliferator activated receptor alpha): acts upstream of, ISO
- Prkaa1 (protein kinase, AMP-activated, alpha 1 catalytic subunit): involved in, ISS; IEA; ISO
- Prkaa2 (protein kinase, AMP-activated, alpha 2 catalytic subunit): involved in, IEA; ISO
- Rb1 (RB transcriptional corepressor 1): involved in, ISO; IEA

Identifier: GO:1903944
Synonyms: down regulation of hepatocyte apoptotic process; down-regulation of hepatocyte apoptotic process; downregulation of hepatocyte apoptotic process
Parent terms: is a regulation of hepatocyte apoptotic process; is a negative regulation of epithelial cell apoptotic process
Regulates: negatively regulates hepatocyte apoptotic process
